microRNA set: ARHGEF6
Species: Homo sapiens
Database: miEAA, miRTarBase mature

microRNAs (20):
- hsa-miR-8085
- hsa-miR-4510
- hsa-miR-6133
- hsa-miR-6856-5p
- hsa-miR-888-5p
- hsa-miR-6731-5p
- hsa-miR-6129
- hsa-miR-6760-5p
- hsa-miR-5197-3p
- hsa-miR-30c-5p
- hsa-miR-1253
- hsa-miR-185-5p
- hsa-miR-6758-5p
- hsa-miR-6127
- hsa-miR-4306
- hsa-miR-6873-5p
- hsa-miR-6130
- hsa-miR-371a-5p
- hsa-miR-4644
- hsa-miR-877-5p
